Idiopathic Basal Ganglia Calcification 6
Rattus norvegicus, Rat Genome Database disease ontology annotations

Identifier: DOID:9005299
Synonyms: IBGC6; XPR1-RELATED CONDITION; XPR1-RELATED PRIMARY FAMILIAL BRAIN CALCIFICATION
Parent terms: is a basal ganglia calcification; is a neurodegenerative disease
Evidence codes: ISO sequence orthology

Genes annotated directly (1):
- Xpr1 (xenotropic and polytropic retrovirus receptor 1): ISO from OMIM; ISO from ClinVar PMID:25741868
